# ZNF454 (zinc finger protein 454)

Organism: Homo sapiens
Source: ChEA3 tissue library, lung
Content: genes co-expressed with the factor in samples of this tissue

Co-expressed genes (300):
RPS12P5, ZNF840P, RP11-669B18.1, RP1-128O3.6, AC083855.5, RPL34P29, RPL12P19, MTCO3P27, LAPTM4BP2, CTB-70D19.1, TOMM22P1, OR7E100P, ATP5MGP7, RP11-113D6.3, AC012671.2, CYP4F9P, RP11-319C21.1, RP11-366L18.1, ATP1B3P1, SNX18P2, RPS20P1, AC007389.2, RP11-430H12.2, PEBP1P1, RP11-1O7.1,
RP1-276J11.2, RPL27AP5, OR5M2P, OR55B1P, RPS3AP2, RPL5P26, EIF4A1P3, RP11-927P21.7, RP3-399J4.2, GRAMD4P4, MTND2P18, RPL12P37, MADCAM1, OR51K1P, RP11-463H24.1, CTA-326K9.1, RPL31P7, OR7E10P, RPL12P13, RP11-440E5.1, OR51F2, GS1-165B14.2, RP11-377K22.2, RPL31P1, RPSAP43,
TRAJ35, AC013404.1, RP11-439A17.5, C16orf82, SDR42E2, C2orf78, OR7E117P, RP11-104C4.6, RPL14P3, RP11-254A17.1, RP11-452J6.2, RPL7AP73, AC007279.2, EEF1DP3, RP11-220I1.4, CDY22P, RPL31P35, AC007016.3, RP1-102E24.1, CTD-2301A4.1, RPL21P12, RPS3AP43, EPGN, OR4C2P, RP11-436J20.1,
HNRNPCP10, SNRPCP14, PEBP1P2, RPL3P5, EXOC5P1, AFM, RPL32P26, RP11-963H1.1, TOMM20P4, AC105399.2, RP11-19G24.1, RP11-810D13.1, RPL9P2, ZNF658, RP11-694O4.1, RPS27P14, RP11-131O15.2, ZNF606, SRRM1P3, RP11-14I17.1, HNRNPA1P30, FGD5P1, RP11-522B15.1, HMGB1P13, CH17-270A2.2,
RPS26P2, TCAF2P1, ASIC4, ZNF528, RPSAP16, CCT4P1, CIDEA, AC009414.1, AC007347.1, PDK3, SERTAD2, CHRNB3, PLD6, C10orf71, EEF1A1P42, UNC93B3, RPL7AP4, KLF2P2, CHEK2P2, TIMM17BP1, AC006335.11, EIF4A1P2, RPL17P50, KANSL2, SAMD8,
AC107081.1, RPS4XP2, EBI3, CTD-2194F4.2, PCDHGA12, ZNF418, TRIM33, SPACA7, RP11-420H19.3, LRRC38, XKR6, RP11-195C7.2, CTD-2013N17.1, EEF1A1P26, ZNF730, NAT16, FRG1EP, VAMP1, AC012065.5, FAAH2, RPL21P18, AL356585.1, AL356585.2, RP11-400K9.1, RNMT,
ZFP2, TRBJ2-6, HDAC1P2, RP11-336N8.3, ZNF880, RPL21P2, AC073325.2, PCDHB15, RP11-420K14.2, RP11-578F21.1, PAIP2B, ZSCAN10, ZNF677, RP11-564A8.4, CRHR2, RPL31P49, SNAP47, AL138479.3, PCDHGA2, RP11-112N19.2, RP11-481E4.1, RP11-435F13.2, RPL21P17, ZBTB45, RPS27AP2,
EEF1B2P7, ZNF135, RPL23AP11, ERV3-1, MBNL2, ZNF610, TRIP11, ZNF727, ZNF45, CTD-2547L16.3, FOLR2, RPS27P29, DIRC1, KRT42P, RP11-543B16.1, RP4-756H11.5, RP11-280O24.3, IGSF1, RP11-114H24.4, WASHC2EP, MYH13, RP11-606M12.1, RP11-192C21.3, RPL32P34, GCNT1,
NIP7P2, FANCD2OS, POLE3, SMC1B, PCDHB14, RP11-556O9.4, VN1R85P, RP11-302F12.4, RP11-21I4.3, RP11-12M9.3, BRD1, UBE2CP4, AMPD3, CUX1, RPL5P28, RP11-531F16.3, CTC-507E12.1, RPL7P24, SLC25A14P1, SAXO5, RPL5P18, HNRNPDLP4, PRPS1L1, THEM4, RPS3AP32,
RPL7P12, MT2P1, PSMC1P5, ACP6, EIF4A1P4, PCDHGA11, PBX3, DNAJA1P3, AACSP1, RPL23AP20, ZNF841, OR13Z1P, RPL12P8, TCERG1L, CH17-60O17.11, IGHVII-44-2D, SLC26A7, ZNF608, EEF1DP4, PRKG2, ARL5C, RP11-256G5.1, OR13Z2P, ARL14EPL, IARS2P1,
DHRS2, DCAF16, RP11-266I3.1, AADAT, RP11-490K7.1, OR6L1P, EGFEM1P, ZNF354C, RPL31P58, APOC4, VN2R19P, RP3-337H4.6, TRBJ2-7, R3HDML, RP11-214O14.1, ENPP7P8, CCN6, RP11-136I14.3, ZNF560, MAEL, ZNF676, FAM229B, ZNF501, HAGHL, RP11-342L8.2,
CSH2, SHC1P2, PEG3, MOCS1P1, PAGE5, RP11-164N20.2, NXF2, RP11-167P23.4, IGHVII-23-1, OR52E2, HOMER2P1, RP11-21I4.2, LEMD1, AF186192.5, UBA6, RP11-290L1.7, RNF17, RP11-754I20.1, HTR2C, ZNF391, LIMA1, CYGB, CH17-140K24.5, RP11-478C6.6, PPP1R14BP2
